Organism: Homo sapiens
Source: Gene Ontology annotations
Aspect: biological process
Evidence codes: IBA biological aspect of ancestor; IDA direct assay; IEA electronic annotation; IMP mutant phenotype; ISS sequence or structural similarity

Genes annotated directly (13):
- EDC3 (enhancer of mRNA decapping 3): involved in, IBA
- LIMD1 (LIM domain containing 1): acts upstream of or within, IMP PMID:20616046
- TNRC6A (trinucleotide repeat containing adaptor 6A): involved in, IDA PMID:31400113
- PATL1 (PAT1 homolog 1, processing body mRNA decay factor): involved in, IDA PMID:20584987; IBA
- LSM14A: involved in, IDA PMID:16484376; IMP PMID:17074753; IMP PMID:29510985; IBA
- DDX6 (DEAD-box helicase 6): acts upstream of or within, IDA PMID:20826699 | involved in, IMP PMID:25995375; IDA PMID:27342281; IMP PMID:31422817; IBA
- AGO2 (argonaute RISC catalytic component 2): involved in, IDA PMID:31400113
- EIF4ENIF1 (eukaryotic translation initiation factor 4E nuclear import factor 1): involved in, IMP PMID:16157702; IDA PMID:22966201; IDA PMID:27342281
- LSM4 (LSM4 homolog, U6 small nuclear RNA and mRNA degradation associated): involved in, IBA
- RC3H1 (ring finger and CCCH-type domains 1): involved in, ISS; IEA
- ATXN2 (ataxin 2): involved in, IMP PMID:17392519
- PATL2 (PAT1 homolog 2): involved in, IBA
- DYNC1H1 (dynein cytoplasmic 1 heavy chain 1): involved in, ISS; IEA

GO term: P-body assembly
The aggregation, arrangement and bonding together of proteins and RNA molecules to form a cytoplasmic mRNA processing body.
Identifier: GO:0033962
Synonyms: cytoplasmic mRNA processing body assembly; P body assembly
Parent terms: is a membraneless organelle assembly
